# congenital anomalies of the kidney and urinary tract 1

Organism: Rattus norvegicus
Source: Rat Genome Database disease ontology annotations
Evidence codes: ISO sequence orthology

A congenital anomalies of the kidney and urinary tract that has material basis in heterozygous mutation in the DSTYK gene on chromosome 1q32.

Genes annotated directly (4):
- Celsr3 (cadherin, EGF LAG seven-pass G-type receptor 3): ISO from ClinVar
- Dstyk (dual serine/threonine and tyrosine protein kinase): ISO from CTD; ISO from OMIM; ISO from ClinVar PMID:25741868
- Pax2 (paired box 2): ISO from ClinVar PMID:22213154
- Rnf135 (ring finger protein 135): ISO from ClinVar

Identifier: DOID:0080206
Synonyms: CAKUT1; congenital anomalies of kidney and urinary tract 1; nonsyndromic renal hypodysplasia 1; RHDNS1
Parent terms: is a congenital anomalies of the kidney and urinary tract
